Organism: Homo sapiens
Source: Enrichr library Rare Diseases AutoRIF ARCHS4 Predictions
Set type: genes associated with a disease
Resource: https://amp.pharm.mssm.edu/geneshot/

Genes (200):
PRDX1, ATP5PF, SSNA1, MYOT, CHCHD10, PRDX3, PRELID1, COX4I1, ALDOA, NHP2, VDAC2, LDB3, EBNA1BP2, MRPS15, TMEM38A, MRPL28, SIVA1, TNNT1, RUVBL2, C10orf71, UQCRC1, NAXE, WDR77, PSMD8, UQCRFS1,
ECHS1, POLR2E, POLD2, GOT1, SLC25A5, TMOD4, HAX1, PRDX4, EIF4EBP1, IFRD2, RAD23A, TUFM, PGAM2, SH3BGR, FH, NME2, AIMP2, MRPL34, TOMM5, GOT2, TMEM147, CCT7, MRPL20, NDUFAB1, MRPL11,
MYPN, SDHA, ACO2, MRPL4, MRPL36, TRAP1, TRIM54, TRDN, MRPS16, MRPL51, ACAT1, CSRP3, SLC25A4, PSMB3, SPR, CCDC124, MDH1, SNRNP25, PGM1, HSD17B10, MRPL15, PERM1, MRPS24, MRPL2, ATP5MC1,
GRPEL1, PSMA7, EIF3K, PSMB7, SDHD, SRL, ASB10, NDUFB9, EIF6, SNRPC, NOP16, PYGM, BCAP31, FBXO40, TECR, UQCRQ, TIMM23, MRPL12, MRPL14, FHL3, MRPS7, POP7, FBP2, SNU13, MRPL21,
ECH1, MRPS2, TIMM13, COX8A, NDUFV1, NDUFC2, SLN, MRPS34, ADSS1, SF3B5, DHRS7C, DCXR, PACSIN3, TNNC1, CYCS, MRPL38, EIF3I, STOML2, PARK7, PHB1, PPIA, CASQ1, YIF1A, UBE2L3, HJV,
UQCR11, MRPL24, NDUFB10, TOMM6, MDH2, CYC1, ENO3, COX6A2, NMRK2, PSMB6, COQ9, NAA10, MIF, TMEM52, CKMT2, LRRC14B, AURKAIP1, GHITM, DDT, MRPL41, PDHA1, NDUFA8, CHCHD2, ADRM1, NME1,
RPL3L, PSMA5, LSM4, COX5A, COQ8A, PA2G4, C1QBP, MRPL37, SMCO1, CKM, HADHB, NDUFV2, TOMM22, SDHB, MRPS18A, ISOC2, PSMB1, FITM1, LDHD, LMOD2, ATP5F1B, GPX4, MRPL40, GADD45GIP1, TXLNB,
STRA13, ATP5PB, NDUFS8, SNRPB, COX5B, SNRPD3, NDUFS6, PSMC3, CHCHD4, TCAP, MYOZ1, UQCRH, ETFA, MACROD1, SLC25A11, MB, COX6A1, VDAC1, GAMT, ATP5F1C, DNPH1, NUDC, ATP5PO, KLHL38, ANKRD23

Gene list: Encephalomyopathy
